Organism: Drosophila melanogaster
Source: FlyBase gene groups

Members (2):
- Nmdar1 (NMDA receptor 1)
- Nmdar2 (NMDA receptor 2)

Gene group: Nmda ionotropic glutamate receptors (IGLUR-NMDA)
Identifier: FBgg0000144
Parent terms: subgroup of Ionotropic glutamate receptors (IGLUR)
